Organism: Homo sapiens
Source: Harmonizome dataset CCLE Cell Line Gene Expression Profiles
Set type: cell line
Association: gene-cell line associations by differential expression of gene across cell lines
Measurement: gene expression by microarray

High expression (224):
KXD1, PRR22, LOC100506403, KLHL26, GHRLOS, UBA52, CLEC2L, CDO1, C22orf46P, AMZ2, XRN2, TTPAL, KIAA0753, IL33R, SNAP29, TAMM41, LYPD1, MAGEA8, PRPF4, ZNF80, COL27A1, ZNF621, LINC00299, BMS1, EYS,
ADSS1, RTP3, TADA3, LSM3, SLC30A9, MED15, DARS2, TOP3B, CDC37, CRKL, FAM120A, THUMPD3, HMMR, LVRN, FBXO9, YDJC, KLRD1, PPP2R1A, MPRIP, LRRC4B, ADAT3, RAD50, DIRAS3, COPS3, KIFBP,
TAF10, RAF1, THAP7, CSKMT, CASP12, PCNX3, TXNDC17, GTF3C4, SEC13, DRG2, LOC100506082, LENG1, KLHL22, LOC100128840, GADD45GIP1, RBSN, BRAF, ADAMTSL5, GTF2F1, LZTR1, INTS5, NTF3, NCAPD2, SNORA68, CEP164,
SLCO6A1, SNHG7, C1RL-AS1, TMED1, KEAP1, ZFAS1, POFUT1, ARPC4, SMIM7, TRPM6, CNTROB, DUS3L, GALR2, POLR3A, GLE1, CLEC10A, METTL6, NSAP11, LOC100127974, NSUN2, C3orf22, RABEPK, CFL1, SLC25A46, SLC13A5,
VMO1, CYP2A7, ATG7, TSEN2, HGFAC, PSMC5, BRK1, PSMD12, IL24, EMC3, PTGES2, PEX11G, ZNF692, ATP6V1E2, TRIM68, COL4A6, MAPK1, RFC1, HARS1, BTD, DDX47, CISD1, BRPF1, SETD5, CRELD1,
MED10, TOM1L2, HERC4, THNSL2, NTMT1, MRRF, LOC100507033, TIMM29, MYH3, FLII, PLAC1, SERINC3, RNF26, ENTR1, FLJ30679, RNASEH2A, RIBC2, BRD4, RGS7, TMEM43, PRDM10-DT, ELAC2, KHDC1L, FANCD2, MRPS16,
TMTC1, DIO2, KCNK15, REX1BD, CFAP300, SAAL1, OCEL1, COL13A1, CHCHD4, TOR1A, AHCY, COQ6, AKIP1, DDX50, LOC440028, HACL1, FERRY3, VCL, LOC100506797, TFB2M, EIF3G, AKAP10, PJVK, ZFP64, DRD4,
EXOSC2, ATL3, LOC100505912, LOC100286925, SUPV3L1, THOP1, KRT3, KIAA0586, FKBP8, GOLGA1, RABL6, ZSWIM1, COLQ, LRRC3, ERCC6L2-AS1, ZNF337, C11orf71, NDUFS6, BRD3OS, FARSA, PI4KA, HARBI1, EFHC1, IMPDH2, CLPB,
USE1, ZNF747, BPESC1, DDA1, PCSK4, SIN3B, SALL4, ADPRHL1, ATG12, FLJ32154, LOC284865, INVS, NUDT22, NCLN, WFDC11, FOXRED1, MED27, DDX27, LOC100506929, RAD18, MED9, WDR19, FLJ45513, JAGN1

Low expression (249):
AKT2, RTEL1-TNFRSF6B, C9orf57, RAB11A, SYN3, RBMXL2, CPEB3, C11orf40, FOXN1, ADGRG4, OR2L2, OR7A17, MEAF6, RPH3A, XRCC1, CEBPG, UIMC1, VWA7, ZKSCAN7, MCHR1, UBA2, SYNPR, IL17F, TTTY14, LOC100506851,
EWSAT1, CAPN9, ZNF146, NDUFV3, PARG, TSPAN11, IREB2, RTL9, LOC100505835, IL21, TMEM69, VPS4B, SAMD4B, PLPP4, ZP1, SCARNA2, CLPX, LSM14A, PRSS50, DEFB123, TEX13B, FBXO36, MED29, CNPPD1, LIN28A,
OR10J1, ANKRD27, D21S2088E, ZNF572, TEX13A, NRSN1, AMBP, COL23A1, RSBN1, HJV, SNX22, LY9, SLC1A7, ABCG4, RETN, AQP2, STK40, ARHGAP35, MSMO1, RABGEF1, TRBV7-8, USF2, POLR2I, GPR15LG, LOC100506405,
ZPLD1, UGT2A3, IGHD, PPBPP2, HSD3B2, DPY19L3, VSIG4, KCNC2, PLA1A, POLR1HASP, ANKRD46, CD2, OPN4, LOC400940, SLC71A1, C1QTNF9, KATNBL1, APRG1, TM2D1, URI1, DKK4, POLH, ZNF257, OPRPN, CAPZA3,
CCL4, FAM238C, RUNX2, CYP2B7P, CFAP107, VIP, CCDC146, ZNF780A, ABCC13, TPSD1, LOC100507506, RCOR3, CTRC, BCLAF3, TUBE1, SUPT5H, TGM6, SIRT2, PRPH2, ANKRD45, EID2, DRD5, MMD2, CDX4, CCDC167,
ITK, CCDC177, DENND6A, SUMO1, CECR2, SDHAF1, LPO, GARRE1, HS2ST1, IGHV2-5, ZNF585A, LRRC40, PSENEN, CD200R1, ABI1, ECRG4, PHF20, ZNF605, PIP, PAPPA2, PLB1, RHOT1, FBXO11, LOC286059, SLC18A3,
SULT1B1, PLA2G12A, FAM135B, KLK5, NAPA, ADORA3, MSMB, DAAM2, MAPK6, CACNG3, HYCC2, ACTA1, GATC, ABHD16A, SLC26A8, PAGE4, ASB11, OR51I2, PPP1R15B, ANKRD26P3, SRP9, LCE2B, FFAR2, ELAPOR1, KMT2E,
LOC284933, LRRC55, HLA-DQA1, SVOP, GPR180, NARS1, NMNAT1, GRIN3A, CD80, OR10H1, S100A1, IRF4, LYLDT1, ZFP69B, STRIP1, APOBEC2, NFKBIE, TMEM50B, LOC100506530, BICRAL, ATP5PF, TMEM31, RAB33B, SIPA1L3, PSMD8,
MYT1, SLC5A10, SEC23B, REXO6P, ZNF518A, LILRB1, NXPE4, TNNT3, FAM194C, LOC400794, IMMP1L, TRIM54, TMEM147, PTPRA, LOC100506175, FEV, ZNF44, COX6B1, EIF3K, KRTAP7-1, PSMC2, SULT2A1, GIMAP1, DRAM2, KCTD20,
AIRIM, TRPM5, NCAN, CR2, AIMP1, ZNF491, KRTAP1-1, CNDP2, ZNF260, BRWD1, RP9, CAPN6, ADGRF3, CAPN10, IL2RB, CLDN6, FUBP1, MCUR1, ZNF224, ZNF597, CNTNAP5, UGT2B17, ZNF565, ZNF814

Gene list: SNU46
cell line derived from upper_aerodigestive_tract (Cancer Cell Line Encyclopedia)
